Gene set: mRNA surveillance pathway
Species: Caenorhabditis elegans
Database: WormEnrichr library KEGG 2019
Set type: genes taking part in a curated pathway

Genes (69):
acin-1, aly-1, aly-2, aly-3, C02B10.4, C05C10.2, C16C10.4, casc-3, cel-1, cfim-1, cfim-2, clpf-1, cpf-1, cpf-2, cpsf-1, cpsf-2, cpsf-3, cpsf-4, EEED8.12, EEED8.4, eif-4A3, erfa-1, erfa-3, F33D11.10, fipp-1,
gsp-1, gsp-2, hbs-1, hel-1, hzl-1, let-92, mag-1, msi-1, ncbp-1, ncbp-2, nxf-1, nxf-2, nxt-1, paa-1, pab-1, pab-2, pabp-2, pap-1, pap-2, pap-3, pcf-11, pelo-1, pfs-2, pnn-1, pptr-1,
pptr-2, rnp-4, rnp-5, rsa-1, rsr-1, sgnh-1, smg-1, smg-2, smg-3, smg-4, smg-6, smg-7, ssup-72, suf-1, sur-6, swd-2.2, symk-1, T20G5.9, tag-72
